Gene set: PMC2662567__F2
Species: Homo sapiens
Database: Harmonizome dataset PFOCR Pathway Figure Associations 2023
Description: Genetic and neurobiologic compass points toward common signaling dysfunctions in autism spectrum disorders (Pathway Figure Optical Character Recognition, )
Study: PMC2662567
Link: https://pfocr.wikipathways.org/figures/PMC2662567__F2.html
Set type: pathway

Genes (8):
CD44 HGF MTOR NF1 PLAUR PLG RHEB SERPINE1
